Gene list: H3K9ac T-cell acute lymphoblastic leukemia hg19
Species: Homo sapiens
Database: Enrichr library ENCODE Histone Modifications 2015
Set type: genes marked by a histone modification in a cell type, from ChIP-seq
Resource: http://genome.ucsc.edu/ENCODE/downloads.html

Genes (2000):
AASDH, ABCA5, ABCF3, ABCG4, ABHD17C, ACAA1, ACACA, ACAP1, ACBD4, ACE, ACIN1, ACOT8, ACOX1, ACP2, ACSF2, ACSL1, ACSS1, ACTA2, ACTG1, ACYP2, ADAM17, ADAM9, ADAMTS13, ADAMTS6, ADAT3,
ADH5, ADI1, ADIPOR2, ADSS1, AFG1L, AFG3L1P, AGO3, AHCTF1, AHI1, AHI1-DT, AIG1, AIMP2, AK9, AKAP1, AKAP10, AKAP5, AKAP7, AKIRIN2-AS1, AKR7A2, AKTIP, ALDH5A1, ALG10B, ALG11, ALG12, ALG14,
ALG6, ALKBH4, ALKBH6, ALKBH8, AMACR, AMN1, AMOTL2, AMZ2, ANAPC1, ANAPC16, ANKDD1A, ANKLE2, ANKMY2, ANKRA2, ANKRD2, ANKRD27, ANKRD28, ANKRD31, ANKRD37, ANKRD39, ANKRD54, ANKS3, ANO10, ANXA2P2, ANXA4,
AOAH, AP2A1, AP3B1, AP4E1, AP5Z1, APBB1, APBB3, APIP, APOBEC3B, APOBEC3C, APOO, APOOL, ARAF, AREL1, ARFIP2, ARHGAP1, ARHGAP10, ARHGAP11B, ARHGAP12, ARHGAP17, ARHGAP42, ARHGDIA, ARID3A, ARID3B, ARID4A,
ARL3, ARL4D, ARL6, ARL6IP1, ARMC1, ARMC2, ARMC7, ARMC9, ARMCX3, ARMH4, ARRDC1-AS1, ARSK, ASAP3, ASB1, ASB13, ASB16-AS1, ASB7, ASB9, ASH1L, ASPHD2, ASPSCR1, ASTE1, ATAD3A, ATOSA, ATP11A,
ATP11C, ATP23, ATP5F1C, ATP5F1D, ATP5MC1, ATP5MK, ATP6AP1, ATP6AP2, ATP6V1E1, ATRIP, ATRX, ATXN7L1, AUNIP, AUP1, AURKA, AVEN, AVL9, AXDND1, AZIN2, B3GALNT2, B3GALT6, B4GALT2, B9D1, B9D2, BACE1,
BANF1, BBOF1, BBS12, BBS2, BBS4, BBS5, BBS9, BCAS2, BCAS3, BCL9, BCLAF1, BICDL3P, BIN1, BLM, BLOC1S3, BLTP2, BLVRA, BMS1P4, BNC2, BORCS7, BORCS7-ASMT, BPGM, BPNT1, BRD10, BSDC1,
BST1, BTD, C10orf88, C11orf24, C11ORF48, C11orf65, C11orf68, C11orf96, C12orf60, C14orf119, C15orf40, C16orf86, C17orf100, C19orf44, C19orf47, C19orf73, C1orf220, C1orf56, C1orf74, C1QL4, C20orf96, C21orf58, C22orf15, C2orf68, C3AR1,
C4orf33, C4orf36, C5orf15, C5orf22, C6orf52, C7orf25, C8orf82, C9orf163, CA13, CABP1, CACNA1C, CAMK1D, CAMK2D, CAMK2N2, CAMKK1, CAMSAP1, CAMTA1, CAMTA2, CAND2, CAPN15, CAPN5, CAPS2, CARD19, CARMIL3, CASP3,
CATSPERE, CBARP, CBY1, CCDC102A, CCDC137, CCDC141, CCDC144BP, CCDC163, CCDC171, CCDC180, CCDC181, CCDC184, CCDC191, CCDC28A, CCDC32, CCDC57, CCDC6, CCDC87, CCK, CCL27, CCNB1IP1, CCNJL, CCR1, CCR7, CCS,
CCT6A2P, CCZ1B, CD2, CD28, CD3G, CD63, CD68, CDC123, CDC26, CDH17, CDHR2, CDK11A, CDK11B, CDK19, CDK5R1, CDKL3, CDKL5, CECR3, CELF5, CENATAC, CENPB, CENPBD1P, CEP104, CEP126, CEP162,
CEP290, CEP41, CEP44, CEP70, CEP72, CEP76, CEP78, CEP89, CERS5, CES2, CETN3, CFAP263, CFAP36, CFAP410, CFAP53, CFAP58, CFAP68, CFDP1, CFP, CGN, CH25H, CHCHD10, CHCHD4, CHD1, CHEK2,
CHERP, CHKA, CHLSN, CHRNA6, CHTF8, CIAO2B, CIAPIN1, CIMIP5, CINP, CIPC, CISD2, CKAP2, CKS1B, CLBA1, CLCN3, CLCN7, CLEC12A, CLMB, CLP1, CLSTN3, CLTCL1, CLYBL, CMC1, CMSS1, CNP,
CNPY4, CNST, COBLL1, COG8, COMMD10, COMMD2, COMMD4, COMMD9, COMTD1, COPB1, COPE, COPG1, COPS2, COPS6, COPZ1, COQ5, COQ8A, COQ8B, COX4I1, COX7A2, CPA6, CPEB4, CPLANE2, CPNE7, CPSF7,
CRELD1, CRIPT, CRLF2, CROCC, CRTC1, CRYL1, CRYZ, CSNK2A2, CSTF1, CSTF2, CSTPP1, CTH, CTNNBIP1, CTNS, CXCL1, CXCL2, CYB5A, CYB5D1, CYB5D2, CYBB, CYP4V2, CYTH1, CYTH3, DAGLB, DAPK2,
DBI, DCAF17, DCAKD, DCLRE1B, DDIT3, DDN, DDX11L2, DDX12P, DDX19A, DDX23, DDX42, DDX50, DDX51, DDX54, DDX55, DDX59, DDX6, DDX60, DEF8, DELE1, DENND1B, DENND1C, DENND3, DENND5B, DERL3,
DESI1, DET1, DEXI, DFFB, DGCR6, DGCR6L, DGKE, DHODH, DHRS4, DHRS4L2, DHX35, DHX57, DHX58, DIAPH3, DIS3, DIS3L2, DISP1, DISP2, DISP3, DLEC1, DLL1, DMAC2L, DNAAF11, DNAH14, DNAJA3,
DNAJB5, DNAJC14, DNAJC17, DNAJC18, DNAJC27, DNAJC27-AS1, DNAJC28, DNAJC4, DNAJC5B, DNASE1L1, DNPEP, DOC2A, DOCK8, DOK2, DOLK, DPEP1, DPEP2, DPH6, DPP7, DPY19L3, DPY19L4, DPY30, DPYSL2, DRC4, DRG1,
DROSHA, DTD2, DTWD1, DTX3, DTX4, DUS2, DUSP1, DUSP10, DYNC2H1, DYNC2I2, DYNLRB1, DYNLT1, DYNLT2B, DZANK1, E2F8, ECD, ECH1, EEF1D, EEF1DP3, EEF2, EEIG1, EFHC1, EFHD1, EFNA1, EFNA5,
EHD1, EHD3, EHMT1, EIF2B1, EIF3F, EIF4ENIF1, ELL3, ELOF1, EMB, EMC3, EMC4, EMC6, EMSY, ENKD1, ENTPD5, ENTR1, ENY2, EPAS1, EPG5, EPHX1, ERAL1, ERBB2, ERBB3, ERCC2, ERCC4,
ERCC6, ERCC6L2-AS1, ERCC8, ERICH6, ERMARD, ERVFRD-1, ERVK13-1, ETF1, ETHE1, ETV4, EXTL3, F3, F5, FAAP100, FAHD1, FAHD2B, FAM114A2, FAM124A, FAM131B, FAM135A, FAM149B1, FAM151B, FAM156A, FAM167A, FAM171B,
FAM194C, FAM222A, FAM227B, FAM229B, FAM234A, FAM3A, FAM81A, FAM86DP, FAM86EP, FANCB, FANCD2, FANCM, FARS2, FAS-AS1, FASN, FBF1, FBH1, FBN1, FBRSL1, FBXL12, FBXL18, FBXL20, FBXL6, FBXL9P, FBXO32,
FBXO45, FBXW2, FBXW7, FBXW9, FCF1, FCSK, FDXR, FEM1A, FGF18, FGFR1OP2, FGL2, FGR, FHIP1B, FHIP2B, FIG4, FIS1, FKBP15, FKBP1B, FLCN, FLJ13224, FLJ22184, FLJ30679, FLJ90757, FLT1, FLT3,
FLT4, FLYWCH2, FMC1, FMO4, FMO5, FN1, FOCAD, FOSL2, FOXM1, FRA10AC1, FREM3, FRMPD2, FRS3, FRY, FTL, FTSJ3, FUCA1, FZD1, FZD3, FZD5, G6PD, GAA, GAB1, GAB2, GADD45G,
GADL1, GALE, GAN, GANAB, GARIN5A, GART, GAS2L1, GATAD1, GATB, GATC, GATD1, GBP2, GCDH, GEN1, GET4, GFOD2, GFRA3, GGPS1, GIN1, GIPC1, GK, GLI3, GLIPR1L2, GLOD4, GLP1R,
GLRX5, GLT8D1, GMDS, GMFB, GMPPA, GMPR2, GNAZ, GNGT2, GOLGA1, GOLGA2, GOLPH3L, GOT1, GPALPP1, GPAM, GPATCH11, GPC4, GPD1, GPHRA, GPN1, GPR107, GPR162, GPR171, GPS1, GRIPAP1, GRWD1,
GSS, GSTA4, GSTCD, GSTO2, GTF2E1, GTF2F1, GTF2F2, GTF2H1, GTF2H2C, GTF2H2C_2, GTF2H3, GTF3C2, GUSBP4, GYG1, GYS1, GZMA, H2AC17, H2BC17, H2BC18, H2BC9, H4C16, HACD1, HACD2, HACL1, HAGH,
HAGHL, HAPLN3, HAS3, HAUS8, HAX1, HBEGF, HCN3, HCST, HDAC1, HDAC11, HDAC5, HDGFL2, HDHD2, HDLBP, HECTD2, HELQ, HES6, HEXA-AS1, HHEX, HIGD2B, HINFP, HIP1, HLA-H, HLCS, HMG20B,
HMGN2, HNRNPA1, HNRNPA1L2, HNRNPA1P10, HNRNPA2B1, HOMEZ, HOOK3, HP1BP3, HPS5, HS2ST1, HSD17B10, HSD17B7, HSPA4, HSPA6, HTR7, HYAL3, HYKK, IARS1, IBA57, ICA1L, ICAM1, ICAM2, ICAM3, ICAM4, ID1,
ID2, IDH3B, IDH3G, IFFO2, IFI27L2, IFI35, IFI44L, IFIT1, IFIT2, IFT22, IFT27, IFT52, IFT56, IFT57, IFT70A, IFT74, IGLL1, IGSF8, IKBKB, IKZF3, IL12RB1, IL15, IL17RE, ILDR2, ILK,
IMPA1, IMPDH1, ING3, ING5, INO80, INSR, INTS12, INTS13, INTS5, INTS9, IPMK, IRAK1, IRAK1BP1, IRF2, ISCA2, ISOC2, IST1, ISY1, ISY1-RAB43, ITGA6, ITGB3BP, ITPKA, JKAMP, JMJD4, JPH1,
KBTBD4, KCMF1, KCNA2, KCNAB2, KCNK6, KCNQ5, KCTD10, KCTD4, KCTD5, KDM5D, KDSR, KIAA0319, KIAA0319L, KIAA0513, KIAA0586, KIAA0825, KIAA1328, KIAA1549, KIAA1586, KIF14, KIF1B, KIRREL2, KLF16, KLHDC4, KLHDC8B,
KLHDC9, KLHL22, KLHL32, KLHL36, KLHL5, KNOP1, KRAS, KRT10-AS1, KRTAP16-1, KRTCAP2, L2HGDH, L3HYPDH, LACC1, LANCL1, LARP1B, LAX1, LDAF1, LDAH, LGALSL, LIAT1, LIMS1, LINC00173, LINC00240, LINC00339, LINC00426,
LINC00471, LINC00574, LINC01138, LINC01465, LINC01963, LIPT2, LLPH, LMF2, LNP1, LOC100009676, LOC100128126, LOC100128252, LOC100128398, LOC100128640, LOC100128822, LOC100130231, LOC100130522, LOC100130581, LOC100130950, LOC100130987, LOC100132352, LOC100132707, LOC100132774, LOC100133315, LOC100134713,
LOC100190938, LOC100233209, LOC100271722, LOC100287042, LOC100287482, LOC100287944, LOC100288198, LOC100288842, LOC100289511, LOC100302650, LOC100306951, LOC100499484, LOC100505666, LOC100505681, LOC100505738, LOC100505783, LOC100505894, LOC100506033, LOC100506233, LOC100506385, LOC100506462, LOC100506474, LOC100506874, LOC100507053, LOC100507462,
LOC100507466, LOC100507564, LOC100507567, LOC100507589, LOC147804, LOC148413, LOC202181, LOC283683, LOC284023, LOC284385, LOC285965, LOC338758, LOC375190, LOC387647, LOC387723, LOC388906, LOC389247, LOC389705, LOC389765, LOC391322, LOC400604, LOC401109, LOC401397, LOC439994, LOC440944,
LOC441242, LOC595101, LOC643037, LOC643770, LOC645513, LOC647979, LOC654342, LOC728024, LOC728190, LOC728554, LOC728613, LOC728723, LOC728743, LOC729156, LOC729506, LOC730668, LOC92249, LPCAT3, LPCAT4, LPP-AS2, LRCH1, LRCH3, LRFN3, LRP10, LRRC34,
LRRC42, LRRN1, LRWD1, LTBP1, LTBP3, LURAP1, LY6G6C, LY86, LYAR, LYRM2, LYRM7, LYSET, LYSMD1, MACROD1, MAGI3, MAGOH, MAIP1, MAN2C1, MANEAL, MAP3K10, MAP3K7CL, MAP3K8, MAP3K9, MAP4K2, MAPK10,
MAPK11, MAPKAPK5, MASTL, MAU2, MAZ, MBL1P, MBLAC1, MBLAC2, MBNL1-AS1, MC1R, MC4R, MCF2L, MCM3AP, MCPH1, MCRS1, MDH1, MDH2, MDK, MDM2, MEA1, MEAK7, MED1, MED11, METAP1D, METTL1,
METTL13, METTL18, METTL25, METTL27, METTL4, MFSD11, MFSD6, MGAT4A, MGC16025, MGC16703, MGMT, MICAL2, MICAL3, MIF4GD, MIGA2, MIR1184-1, MIR1184-2, MIR1184-3, MIR1470, MIR18A, MIR19A, MIR210, MIR29A, MIR30E, MIR3178,
MIR3180-5, MIR3184, MIR3925, MIR4651, MIR4665, MIR4672, MIR4691, MIR4766, MIR4797, MIR612, MIR636, MIR658, MIR663A, MIR718, MIR759, MIR933, MITD1, MKNK1, MKRN2, MMAA, MMACHC, MMGT1, MNT, MOAP1, MOGS,
MON1B, MPDU1, MPI, MPV17L2, MPZL3, MRM3, MRNIP, MROCKI, MROH8, MRPL1, MRPL13, MRPL24, MRPL27, MRPL38, MRPL39, MRPL41, MRPL45, MRPL45P2, MRPL47, MRPL55, MRPL9, MRPS12, MRPS18C, MRPS21, MRPS23,
MRPS27, MS4A7, MTBP, MTERF4, MTFR2, MTHFSD, MTIF2, MTNAP1, MTO1, MTOR, MTURN, MTX1, MUTYH, MVB12A, MVB12B, MVD, MVK, MYBBP1A, MYCBP, MYO19, MYOF, MYORG, MZT2A, N4BP2, NAA15,
NAA38, NAA60, NAA80, NAGPA, NAT14, NAT9, NATD1, NBPF11, NBPF15, NCK1, NCOR2, NDC80, NDOR1, NDUFA11, NDUFAF1, NDUFAF2, NDUFAF8, NDUFB11, NDUFS3, NDUFV3, NECAB3, NEDD8, NEDD8-MDP1, NEK3, NEK5,
NELFB, NEMP1, NEO1, NEURL2, NEURL3, NEURL4, NFKBIB, NFKBIZ, NFS1, NFX1, NGDN, NHEJ1, NIBAN3, NICN1, NKIRAS1, NLN, NLRP3, NMNAT1, NOCT, NOP14, NOP14-AS1, NOP53, NOP58, NOS1AP, NPHP1,
NPHP3, NPHP3-ACAD11, NPHP3-AS1, NPPC, NQO2, NR1H2, NR3C2, NR6A1, NSMCE1, NT5C3B, NTHL1, NTN3, NTPCR, NUDT1, NUDT16L1, NUDT17, NUDT5, NUDT8, NUP188, NUP88, NUP93, NXF3, NXN, NXT1, OAF,
OASL, OBSL1, OLIG3, OPLAH, OR1F2P, OR4K15, OR9G1, OR9G9, ORC3, ORC6, OSBPL7, OSCP1, OSER1, OSGIN1, OSTM1, OTUD4, OTULINL, PABPC1L, PACS2, PAF1, PAK1, PAK1IP1, PARK7, PARP16, PC,
PCID2, PCIF1, PCNX2, PCOTH, PCSK4, PCSK7, PCYOX1, PDCD10, PDCD11, PDCD6IP, PDGFRB, PDHB, PDHX, PDP2, PDZD9, PEAK1, PEBP1, PECR, PEMT, PEPD, PER2, PET100, PEX11G, PEX12, PEX26,
PEX39, PEX6, PEX7, PFKM, PFN2, PGAP3, PGAP6, PGGHG, PGLS, PGM2L1, PGP, PGPEP1, PHF21B, PHF5A, PHF7, PHKA2, PHKG2, PHLDA3, PHOSPHO1, PI4KA, PIAS3, PIBF1, PIF1, PIGC, PIGF,
PIGK, PIGM, PIGS, PIGY, PIK3CG, PIM2, PIMREG, PKD1, PLA2G4C, PLAG1, PLBD2, PLCB2, PLCB4, PLCD3, PLD2, PLD3, PLEKHA8, PLEKHH1, PLEKHM1P1, PLEKHM3, PLOD1, PLPPR2, PML, PMPCA, PMS2,
PMS2P2, PMS2P4, PMVK, PNMA2, PNO1, PNRC2, PODXL, POLDIP2, POLH, POLK, POLR1G, POLR2I, POLR2J, POLR2J3, POLR2J4, POLR3F, POLR3K, POP4, POP5, POR, PORCN, POU2AF1, POU3F2, PPBPP2, PPDPF,
PPFIA3, PPFIBP1, PPIB, PPIL6, PPM1H, PPME1, PPP1R21, PPP2R3C, PQBP1, PRDM10-DT, PRDM2, PRDX5, PRELID1, PREPL, PRF1, PRIMPOL, PRKACB, PRKAR2B, PRKCQ, PRL, PRMT2IP, PROCA1, PROSER1, PROSER2, PRPF31,
PRPF4, PRR12, PRR7, PRTFDC1, PRXL2B, PSMA4, PSMB1, PSMC2, PSME3, PTCD2, PTCH2, PTPDC1, PTPN12, PTPN14, PTPRF, PTPRG, PTRH1, PTRH2, PWP1, PWWP2B, PYCR3, PYGL, QARS, QPCTL, QRSL1,
QSOX1, QTRT2, R3HDM4, RAB19, RAB20, RAB24, RAB27A, RAB35, RAB40B, RAB42, RAB4B, RAB4B-EGLN2, RAB9B, RABEPK, RABGAP1L, RABGEF1, RABGGTA, RABL3, RAC3, RAD9A, RAET1K, RALB, RAMAC, RAMP2, RANGAP1,
RAP2B, RAPGEF3, RAPH1, RARS2, RASA4CP, RASGRP2, RASSF7, RB1CC1, RBM10, RBM12B-AS1, RBM18, RBM19, RBM34, RBM42, RBM7, RBM8A, RBMS2, RCAN1, RCE1, RECQL, REEP2, REEP5, RELA, RETREG1, RFK,
RFX3, RFXANK, RGS2, RHEBL1, RHNO1, RHOT1, RHOT2, RIGI, RILPL1, RIMKLB, RING1, RMND5B, RNASEH1, RNASEH1-DT, RNASET2, RNF121, RNF123, RNF138P1, RNF139, RNF170, RNF181, RNF20, RNF25, RNGTT, RNPEP,
ROGDI, ROMO1, ROPN1L, RPA1, RPAP1, RPL23AP53, RPL7L1, RPPH1, RPS12, RPS25, RPS28, RPS5, RPS6KA2, RPS6KA4, RPS6KB1, RPS6KB2, RPUSD2, RPUSD4, RRAGC, RRN3P3, RRP7A, RRP7BP, RRP8, RSPH14, RSPH3,
RSPRY1, RTL6, RTN2, RTN4IP1, RTN4RL2, RTTN, RUFY3, RUNX2, RUNX3, RUSC1-AS1, RUSF1, RWDD2A, RWDD3, RWDD4, RYBP, SAFB, SAFB2, SAMD4B, SAMM50, SANBR, SAP30BP, SARNP, SART3, SBDSP1, SCAMP1,
SCAMP2, SCAMP4, SCARNA1, SCARNA16, SCML4, SCNM1, SCP2, SCYL2, SDHAF2, SDHAF4, SDHAP3, SDSL, SEC22C, SEC24C, SELENOF, SEMA4F, SEMA6C, SENP1, SENP2, SEPTIN3, SEPTIN7P9, SERGEF, SERPINE1, SERTAD2, SESN1,
SESN3, SF3B2, SF3B5, SFR1, SFXN2, SFXN4, SGPL1, SGTB, SH2D2A, SH2D3C, SH3BGR, SHOC2, SIGMAR1, SIMC1, SIPA1L3, SIRAL1, SIRT2, SIRT5, SKIL, SLA2, SLC10A2, SLC12A5, SLC12A9, SLC16A13, SLC16A2,
SLC16A3, SLC16A5, SLC17A5, SLC25A14, SLC25A19, SLC25A23, SLC25A53, SLC2A6, SLC30A4, SLC30A6, SLC31A1, SLC33A2, SLC35A2, SLC35B1, SLC35E1, SLC35E2B, SLC37A4, SLC38A12, SLC38A6, SLC38A9, SLC44A1, SLC4A1AP, SLC52A2, SLC66A1, SLC66A3,
SLC67A2, SLC68A1, SLC6A18, SLC9A6, SLC9B1, SLEAR, SLF1, SLF2, SLFN5, SLIRP-OT1, SLMAP, SLX4IP, SMAGP, SMARCD1, SMARCD3, SMG5, SMG6, SMIM19, SMIM26, SMIM29, SMIM8, SMUG1, SMURF1, SNAI2, SNHG10,
SNORA10, SNORA14B, SNORA16A, SNORA18, SNORA21, SNORA50C, SNORA71D, SNORA75, SNORD104, SNORD21, SNORD26, SNORD42B, SNORD45A, SNORD46, SNORD5, SNORD61, SNORD75, SNORD76, SNORD82, SNRNP25, SNRPD2, SNU13, SNX14, SNX32, SNX33,
SOCS3, SOCS5, SP2, SPAG16, SPAG4, SPAG5, SPAG7, SPARC, SPATA20, SPATA24, SPATA33, SPATA4, SPCS1, SPEN, SPMIP4, SPNS1, SPRED2, SPRING1, SPRYD3, SPRYD7, SRCAP, SRGAP3, SRGN, SSBP1, SSH1,
ST20, ST3GAL3, STAG3L3, STAG3L4, STAMBP, STAMBPL1, STAR, STARD5, STARD9, STAT6, STIP1, STK11IP, STK32B, STK36, STON1, STRADA, STRIP2, STX3, STX8, STYX, STYXL1, SUGP1, SUPT5H, SUPT6H, SUPT7L,
SURF1, SURF2, SUSD4, SVBP, SWT1, SYF2, SYNGR1, SYNJ2BP, SYNJ2BP-COX16, SYP, SYVN1, TAF10, TAF13, TAF2, TAF3, TAF6, TAF7, TAF9, TAF9B, TAPBPL, TARBP2, TAX1BP3, TBC1D24, TBCE, TCAF2,
TCEAL3, TCEANC2, TCF7, TCP11L2, TCTN2, TECPR2, TEP1, TESK2, TEX9, THAP12, THAP2, THEMIS, THOC3, THOC7, THYN1, TIAM1, TIGAR, TIGD6, TIMM10, TIMM10B, TIMM17A, TIMM29, TIMM9, TIPE2, TIRAP,
TLCD3A, TLE2, TLE3, TLK2, TLL2, TLR3, TLR5, TLR6, TM9SF1, TMCC2, TMED4, TMEM117, TMEM120A, TMEM120B, TMEM126B, TMEM127, TMEM128, TMEM138, TMEM143, TMEM150A, TMEM158, TMEM160, TMEM161B, TMEM169, TMEM170B,
TMEM198B, TMEM203, TMEM205, TMEM208, TMEM214, TMEM229B, TMEM267, TMEM273, TMEM43, TMEM50B, TMEM52, TMEM53, TMEM59, TMEM60, TMEM79, TMEM87B, TMEM91, TMPPE, TMT1A, TMTC3, TMX2, TMX2-CTNND1, TNFAIP8L2-SCNM1, TNFRSF14, TNPO1,
TNRC6B, TOMM22, TOMM6, TOMM70, TOP6BL, TOX4, TP53INP2, TPGS2, TPMT, TRAIP, TRAP1, TRAPPC11, TRAPPC2B, TRIAP1, TRIM23, TRIM32, TRIM38, TRIM44, TRIM6-TRIM34, TRIP12, TRMO, TRMT11, TRMT1L, TRMT5, TROAP,
TRPC1, TSC2, TSEN2, TSEN34, TSG101, TSGA10, TSKU, TSLIG3C, TSPAN33, TSPAN7, TSPO, TSTD1, TTC13, TTC38, TTC8, TTLL12, TTPAL, TTYH2, TUBA1B, TUBA8, TUBB2A, TUBB4B, TUBE1, TUBGCP4, TUFM,
TULP3, TUT4, TVP23C, TVP23C-CDRT4, TXNDC12, TYK2, TYMS, UBAP1, UBE2D3, UBE2D4, UBE2E2, UBE2G2, UBL5, UBLCP1, UBR4, UBXN1, UBXN11, UBXN8, UCHL5, UFD1, ULBP2, UNK, UPF3A, UQCC3, UQCC6,
UQCR11, UQCRC1, UQCRC2, UQCRH, UQCRQ, URB1, URB1-DT, URB2, URGCP, USE1, USF3, USP18, USP20, USP34, USP35, USP46, UST, UTP18, UTP4, VAMP2, VASP, VCF1, VMA12, VPS13B, VPS16,
VPS18, VPS25, VPS26C, VPS33A, VPS35L, VPS37C, VPS50, VPS54, VSIG10, VTRNA1-1, WAPL, WARS1, WARS2, WASHC2A, WASHC2C, WBP11, WBP2, WDPCP, WDR25, WDR31, WDR4, WDR5B, WDR70, WDR76, WHAMMP3,
WIZ, WWC3, XAB2, XPO4, XPO5, XRCC1, YIF1B, YIPF1, YJU2, YJU2B, ZBED5, ZBED8L, ZBP1, ZBTB2, ZBTB20, ZBTB21, ZBTB49, ZCCHC10, ZDHHC15, ZDHHC23, ZDHHC4, ZDHHC6, ZFAS1, ZFC3H1, ZFP2,
ZFP28, ZFP30, ZFP69, ZFX, ZFYVE26, ZHX2, ZIK1, ZKSCAN2, ZMIZ1, ZNF10, ZNF134, ZNF135, ZNF142, ZNF143, ZNF169, ZNF174, ZNF18, ZNF189, ZNF221, ZNF222, ZNF223, ZNF23, ZNF25, ZNF250, ZNF251,
ZNF260, ZNF263, ZNF266, ZNF281, ZNF286A, ZNF286B, ZNF321P, ZNF324B, ZNF333, ZNF354B, ZNF367, ZNF382, ZNF41, ZNF416, ZNF420, ZNF426, ZNF43, ZNF432, ZNF436-AS1, ZNF440, ZNF442, ZNF470, ZNF473, ZNF490, ZNF491,
ZNF510, ZNF514, ZNF527, ZNF528, ZNF529, ZNF530, ZNF546, ZNF547, ZNF559-ZNF177, ZNF561, ZNF564, ZNF565, ZNF571, ZNF573, ZNF576, ZNF577, ZNF584, ZNF585A, ZNF585B, ZNF589, ZNF594, ZNF595, ZNF613, ZNF614, ZNF615,
ZNF620, ZNF623, ZNF625, ZNF625-ZNF20, ZNF639, ZNF653, ZNF672, ZNF677, ZNF680, ZNF70, ZNF700, ZNF704, ZNF705G, ZNF718, ZNF721, ZNF724, ZNF727, ZNF747, ZNF76, ZNF761, ZNF763, ZNF764, ZNF77, ZNF774, ZNF782,
ZNF783, ZNF786, ZNF791, ZNF8, ZNF81, ZNF815P, ZNF837, ZNF843, ZNF845, ZNF846, ZNF876P, ZNFX1, ZNG1A, ZNG1C, ZNG1E, ZNHIT3, ZNRF3, ZRSR2, ZSCAN20, ZSCAN21, ZSCAN23, ZSCAN32, ZSWIM5, ZZEF1, ZZZ3
